Set: acne
Species: Homo sapiens
Database: Harmonizome dataset HPO Gene-Disease Associations
Description: A chronic disorder of the pilosebaceous apparatus associated with an increase in sebum secretion. It is characterized by open comedones (blackheads), closed comedones (whiteheads), and pustular nodules. The cause is unknown, but heredity and age are predisposing factors. (Experimental Factor Ontology, EFO_0003894)
Link: http://compbio.charite.de/hpoweb/showterm?id=HP:0001061
Set type: phenotype
Association: gene-phenotype associations by mapping disease genes to disease phenotypes
Measurement: association by data aggregation

Genes (33):
- LPIN2 (lipin 2)
- ABCC6 (ATP binding cassette subfamily C member 6)
- UFD1 (ubiquitin recognition factor in ER associated degradation 1)
- MEFV (MEFV innate immunity regulator, pyrin)
- C4A (complement C4A (Chido/Rodgers blood group))
- LHCGR (luteinizing hormone/choriogonadotropin receptor)
- PAPSS2 (3'-phosphoadenosine 5'-phosphosulfate synthase 2)
- SH3PXD2B (SH3 and PX domains 2B)
- FGFR2 (fibroblast growth factor receptor 2)
- WNT4 (Wnt family member 4)
- GP1BB (glycoprotein Ib platelet subunit beta)
- IL23R (interleukin 23 receptor)
- SLCO2A1 (solute carrier organic anion transporter family member 2A1)
- H6PD (hexose-6-phosphate dehydrogenase/glucose 1-dehydrogenase)
- PRKACA (protein kinase cAMP-activated catalytic subunit alpha)
- STAT4 (signal transducer and activator of transcription 4)
- HIRA (histone cell cycle regulator)
- NOD2 (nucleotide binding oligomerization domain containing 2)
- IL12RB2 (interleukin 12 receptor subunit beta 2)
- HPGD (15-hydroxyprostaglandin dehydrogenase)
- TBX1 (T-box transcription factor 1)
- AGA (aspartylglucosaminidase)
- GNPTG (N-acetylglucosamine-1-phosphate transferase subunit gamma)
- GNPTAB (N-acetylglucosamine-1-phosphate transferase subunits alpha and beta)
- ECM1 (extracellular matrix protein 1)
- PSTPIP1 (proline-serine-threonine phosphatase interacting protein 1)
- TLR4 (toll like receptor 4)
- COMT (catechol-O-methyltransferase)
- HLA-B (major histocompatibility complex, class I, B)
- AIP (AHR interacting HSP90 co-chaperone)
- ARVCF (ARVCF delta catenin family member)
- MEIS2 (Meis homeobox 2)
- IL10 (interleukin 10)
